Organism: Canis lupus familiaris
Source: Gene Ontology annotations
Aspect: biological process
Evidence codes: IBA biological aspect of ancestor; IEA electronic annotation

Genes annotated directly (1):
- GLE1 (GLE1 RNA export mediator): involved in, IEA; IBA

Genes annotated directly: involved in, IEA (4):
- NXF1 (nuclear RNA export factor 1)
- SARNP (SAP domain containing ribonucleoprotein)
- MCM3AP (minichromosome maintenance complex component 3 associated protein)
- NUP93 (nucleoporin 93)

Genes annotated directly: involved in, IBA; IEA (11):
- A0A8I3N669
- A0A8I3PLD1
- A0A8I3S5C9
- C12orf50
- IWS1 (interacts with SUPT6H, CTD assembly factor 1)
- LOC119868495 (nuclear RNA export factor 3-like)
- LOC492024 (nuclear RNA export factor 2-like)
- NUP133 (nucleoporin 133)
- PCID2 (PCI domain containing 2)
- POLDIP3 (DNA polymerase delta interacting protein 3)
- ZC3H11A (zinc finger CCCH-type containing 11A)

Genes annotated directly: involved in, IBA (8):
- RAN (RAN, member RAS oncogene family)
- THOC2 (THO complex subunit 2)
- NUP160 (nucleoporin 160)
- DDX25 (DEAD-box helicase 25)
- LOC119867725 (GTP-binding nuclear protein Ran-like)
- NXT2 (nuclear transport factor 2 like export factor 2)
- LOC100688271 (transcription and mRNA export factor ENY2-like)
- ENY2 (ENY2 transcription and export complex 2 subunit)

GO term: poly(A)+ mRNA export from nucleus
The directed movement of poly(A)+ mRNA out of the nucleus into the cytoplasm.
Identifier: GO:0016973
Synonyms: poly(A) mRNA export from nucleus; poly(A)+ mRNA export from cell nucleus; poly(A)+ mRNA export out of nucleus; poly(A)+ mRNA transport from nucleus to cytoplasm; poly(A)+ mRNA-nucleus export
Parent terms: is a mRNA export from nucleus
